Gene set: SR-786
Species: Homo sapiens
Database: Harmonizome dataset Klijn et al., Nat. Biotechnol., 2015 Cell Line Gene Expression Profiles
Set type: cell line
Association: gene-cell line associations by differential expression of gene across cell lines
Measurement: gene expression by RNA-seq

High expression (1185):
SYN1 FAM161B RPP30 RPL41 GPR68 WBP11P1 CCDC125 SH2D2A TPK1 TCAF2 CASP4 GALM INTS10 ERI1 BLTP3B LMNB1 TMEM260 FBXL17 PRPF40A ZBTB46 NMI MYO1G SFXN1 BATF3 ADAM19
NIBAN1 PHF11 SYTL3 LARS2 PFKFB3 CSRNP1 PRXL2C ENKUR PDE4DIP NDST2 ABHD17C GNG10 HIBCH ICMT H2AZ1 RIOK2 FEM1C SOCS3 MTMR7 IRF5 SLC26A4 HDAC3 RHEBL1 TIMP1 SLC15A4
UBE2D3 HSD17B7 ATF3 ZNG1F XRRA1 KIRREL2 KCTD14 SIPA1L1 SNORD67 PGS1 MSH3 HERC5 F12 TARS3 ACAP1 CSF1R CTDP1 LOC341056 UHRF2 SOCS1 RASL11A LINC01588 FIGNL1 SLC25A12 FLOT2
LOC100093631 DISC1 ESYT2 RPA2 BSX SNORD80 FER LOC643387 LOC100652894 BBS9 TDP1 RBM44 PSTPIP1 PJA2 DDX23 TLR1 IFI16 NADSYN1 RANBP6 NOMO3 HPF1 STRIP2 LOC100133331 KDSR TEX19
CIDEB RGS14 RORA UBQLN2 BMAL1 STAMBPL1 ATP5F1EP2 DNAJC25-GNG10 PRR14 ZNF815P CCDC181 JAK3 TAF7 IFITM1 HNRNPR PSD4 ZNRF1 MIR3654 NFIL3 MXD3 RUFY1 ZFYVE28 FBXW11 PPWD1 CCZ1B
LOC100134822 GYG1 SMYD2 HARS1 MC1R HSP90AA4P PSMD12 LINS1 SLC19A2 MB21D2 PPM1N MIR3658 NACA4P TLE3 PSMB8-AS1 RRM2 WDR41 AUH CRADD SUMO1P3 DEPDC1B TAF9 WDR54 SLC35A4 IKZF4
KATNBL1 SBNO2 TSNAX-DISC1 TBCA RBM7 TRAPPC1 RBM22 METTL15 NOD1 SURF4 MIR3655 STING1 DPY19L1 MACROD2 POLR2A ATG10 CYBC1 MIR4707 RFC2 USP32 C20orf204 PRDM12 RNF213 SP140 CD274
SNHG33 SYT11 C14orf119 STPG4 TIAM1 FURIN TCERG1 LRRC61 DTL BTF3 COX10 PSMC6 ICMT-DT SIPA1 PIK3AP1 LOC100294362 MRPL22 CCDC134 PGGT1B SNHG15 NIM1K GLIDR RALA THOC3 BHLHE40
STOM SULT1A3 LDHA GGN TPI1 MLKL ZMYND12 KIF20A KDM4C SMIM30 PTPN2 MYOM1 SLC25A46 SNORD24 CMTR1 ARMH4 NREP TAP1 MYBPC2 WDR38 ARID5A SLX1A-SULT1A3 NSA2 COMMD10 RNU7-1
SNORD102 DNAJC24 ZBTB32 C4orf36 ETV7 PSMB9 SRFBP1 SNORA13 MTMR6 FLVCR1-DT HAUS4 RNF34 OSBPL6 DIMT1 RAD17 MRPL42P5 JUNB STON1-GTF2A1L ZNG1E CLTRN BLOC1S2 SMIM15 IRAG1 DENND2D SMIM3
IK LOC100132272 HNRNPLL HNRNPA1P10 MTHFS FBXL3 SNRPE NTPCR AP3B1 IQUB MTREX NARF EXOC2 STON1 ISG20L2 MIR4720 TSTD3P PITPNM1 CHSY1 MAGOH DYRK3 CATSPER3 DBIL5P BCL3 TRIM38
NPHP4 CLEC16A ST20-MTHFS MCUB MCMBP IRF2 POM121C SRSF7 ABRACL NFKB1 SNORD118 SARNP RAB27A IPO11 LPXN ETF1 CMA1 SNORD78 PLGRKT ENOSF1 TNKS2 STARD13 GEMIN5 NSL1 IL4R
UAP1 LTB4R2 IFITM2 PTPRCAP SMYD3 CELA2B LOC648771 SAMHD1 UMAD1 RNF138 LOC100506499 CCSER2 SP110 KIAA0825 CFAP210 TMSB10 INTU SLC25A18 FGF7P3 VDAC1 ALOX12B MIR1244-2 TBK1 XRN2 REP15
SNORD100 PARP9 PSME2 SEC31B METTL2B HARS2 RAN MX1 FBXO38 CDC27 RARS1 LOC554249 POLE2 SNORA33 ATRIP WDR36 RBM27 UBXN2B USP43 SMCO4 NPM1 PRG4 RFTN1 PPP2CA MIR4263
GBP2 SREK1IP1 KIF21B ARAP2 DCP1A RPS14 DHX29 WDR82 SSBP1 RALGDS FRAS1 LCOR ERCC8 SCYL3 PRCC KSR1 PMS2P5 AKAP7 CCNA2 PGAM1 DNAJC6 TFAM LOC100507634 IGFLR1 SRI
DCTD ALAS1 HNRNPC FGF11 NAA15 SELPLG VPS33B MAPKAPK2 IL15RA DNAH17 TXN CSNK2A3 FLT3LG SMKR1 ZCCHC10 MAST4 ZSCAN25 TLR6 ZNF395 ARLN ROM1 QTMAN OVOL3 RNF8 MIR1244-1
MIR4258 SMIM12 LOC100129148 ANAPC10 SNORD83B LYAR CDADC1 FABP5 FNIP2 SNHG5 POC5 CASS4 SNORD63 SQOR HCST STAT3 H2BC13 CACNA2D2 AK4 LAT2 CNOT8 SNORD14A TFR2 CCDC192 LINC00115
DDX41 PIGY SAMTOR ACTR3C LINC00997 RBM8A ICAM3 POC1B CTR9 TLDC2 POTEI CCDC25 PTPRE CCDC32 OSTF1 GNAL SRSF3 FBXO33 MED7 RPS23 MAN1B1-DT MYD88 SNORD44 SNORD51 MECR
LPCAT3 XRCC6 TENT2 IL6R LAP3 TIGD4 LSM5 UCHL5 SLC2A3 NME9 FAM107B CPSF4L ING3 SNX7 KIF5A GPI TNPO3 NACA2 PRELID1 LSM6 MEI1 NCAPG USP12 CLU HSP90AB3P
RNF216P1 UTP15 PAXIP1-AS2 SNORA62 TNFAIP8L2-SCNM1 SLF1 DUT RAP2A DIXDC1 RAD50 CHD1 TRMT1L MAK SNORD22 ANP32E NAPSA POLR1F RAPGEF6 FERMT3 SRP19 MAT2B FYCO1 NBPF3 SNORD31 SNORA21
ELK4 RACK1 DTX3L LOC100653137 GTF2H2C RBFOX3 KDM7A-DT LOC100506083 SPRED3 RASA2 RASSF5 TPM3 LOC441242 DLGAP5 ACYP2 EXOSC9 STARD4-AS1 RHCE ASPHD2 ARHGAP30 NOM1 SCNM1 TMCO6 PSMB8 MIR4721
SPATA24 ETV6 IL15 RRAGC CDH23 RPL21 UBE2L6 PURA FBXL4 FRMD4B TTC1 AGAP2 MCL1 YBX3P1 PARP1 LUC7L2 TSGA13 PTPN7 MT-TR ERCC6L2 TRIP10 ASPRV1 ZNF460 HDIP1 KTN1-AS1
HIGD1B SNRPD1 LIMD1-AS1 HDAC4 CDK7 SLC2A9 CENPK H2AC20 FAM234A TEAD3 TRA2B GAR1 CDKL3 BAZ1B SNORD45B PARD6A CBLB PIPSL H3-5 SNORD83A LOC100287944 NUP210L TAGLN2 SNORD60 TENT5C
PCNX1 TTLL11 KCTD3 TMEM35B GTF2H2C_2 EIF4H TUBB3 ZNF438 ID2 LOC731605 EIF4E BBS7 SNORD56 SNORD10 BGLAP GNAI3 CEP112 TRIAP1 USP30-AS1 RPL13A GK THRAP3 KGD4 ZCCHC9 GLIS3
HIVEP2 SNORD98 ALPK1 GTF2H2 CDC42SE1 TNIP2 IGIP IDH3B PSMA2 IFI35 PNMA2 FBXO6 PLAGL1 AEBP2 SNORD96A HSPA8 ZFAND5 LIMD1 BBS12 AKIRIN1 SLC26A5 DCP2 ZNF275 SNORD36C NUDCD2
ATL3 KLHL12 SLC4A5 ARHGEF6 TYMS CREB1 OAS2 SACM1L UHRF1 NOP16 PMAIP1 IL1RAP TIMM17A LOC100130856 GPSM3 CLDND2 KIF2A C1GALT1 LOC100506504 XRN1 FAM162A HNRNPA2B1 SNORA23 SEPTIN7P2 LOC649330
LRRC49 SAMD9L SNORA73B EBF4 NDUFA6 BMS1 KIAA1586 KIF2C ZC3HC1 PRKAR1B NRCAM TRERF1 PPP1R10 ERCC6L APOL3 PMS2P4 SLA2 RGS2 GRIN3A C19orf73 GLUD1 SNORD58A KIF15 NDUFS5 BABAM2-AS1
PRDM1 SBDSP1 LINC03124 RYBP HEATR3 MCF2L2 LIMK2 CSGALNACT2 TRIM22 DICER1 LINC01023 FCRLB PSEN2 ELL2 SKA1 S100A4 HNRNPCL1 PBDC1 DBF4 VPS8 PPIH GLDC TNFAIP8 PROB1 LTB4R
SNORD16 GSTM1 EEF1AKMT1 ATL1 MSRA LRRFIP1 SNORD35B TLK2 SNORD38A PARP4 DHX32 LOC100130746 SNORD77 EFCAB10 SNORD95 PRKCE NCAPH PRDM4 STBD1 SLC43A3 LOC727896 GTF3C6 INSRR SLX1A PPP1CC
FAM78A SNORD15A EXOC4 FAM47E-STBD1 FAM135A MOB3A CETN3 CEND1 CSNK1A1 RAC2 POGK TTC38 MIR1182 PDE4D IER5 SNORD81 F8 ZBTB35 ISY1-RAB43 CEP68 DDX21 EIF3IP1 CYP27B1 SHQ1 TP53BP1
PGK1 SNORA66 LOC644762 HPRT1 NDUFC1 EXOG SPARCL1 FLVCR1 BCLAF1 CD74 MIER3 RUNX2 OTULIN TRIM14 ZDHHC18 C21orf91-OT1 SETD9 LOC644936 FAAHP1 RINL PNP ISY1 SEPTIN1 ADGRG4 FAHD2B
SNORD59B CCZ1 MKRN2 ANP32CP CHRD DBR1 SNORD45A IRAK1BP1 THSD1 B2M PNRC2 NDUFC2-KCTD14 CHST11 FIRRM ZNF26 AURKC ZNF273 TMEM81 MAPK11 SGO2 N4BP2L1 PPA1 CNOT6 MAP3K3 PA2G4P4
MRPL9 ARMC10 CYFIP2 ATP23 PDGFA JMY HAT1 SNORD68 TMEM70 SS18 KIF11 KBTBD4 UBE2N EIF3CL YTHDF2 SNORA59A NR3C2 LOC100132352 CAPZA2 CDCA7L C12orf60 XKR8 CD47 FLOT1 SLC38A5
EID2 AGFG1 LRIF1 PHAX CATSPERD ZC2HC1C USP38 LOC100507258 CENPW NAMPT GPBP1 SEPTIN7 EFL1 DDX6 SNORA9 SMAD5-AS1 PRMT2 LRRC34 KBTBD2 ZNF22 IL12RB2 SERPINB8 ABHD18 BCL6 GTSE1-DT
PWP1 KCNAB2 ITGAX CDC23 UBE2B MDFIC TSPYL4 MIR4426 CBL FBXO5 ADCY7 SPC25 UEVLD ADAR RRP8 POTEJ PTPRA NDUFA5 FDXACB1 ACER2 SNORD14B TRIM69 SNORA3A SNORD14C UCK2
LOC100508329 LOC100130691 UHMK1 CPPED1 LIN9 IFI30 LOC390806 IFT74 RTF1 SPDYE3 NVL DOK3 DENND6B SAMD10 LYN CCNT2-AS1 RNF32 RIMKLA AP4S1 BUD23 RBM48 OAZ3 ZSCAN30 AZI2 ARPC5L
CHCHD4 CARD19 SMAD5 PPP4R2 MMAA FOXD2-AS1 LOC100507395 LOC100272217 MRAP PP2D1 MIR1292 KIAA1143 IDH3A FARS2 PSTK CABIN1 PERM1 NHP2 TVP23A TXNDC17 LOC100506674 TRMT112 TRMO EID1 ASB14
DTNBP1 RIMOC1 CAMLG TRAIP H3-3B CHCHD3 RPAP2 IKBIP ARHGEF10 AMPD3 TOMM20L SNRPD3 MYB CDRT4 ATP5MF RAB28 DMC1 LOC100128361 TNFSF12 INTS7 MFHAS1 C9orf72 EZH2 NBPF8 TYW1
CDK2 CWC22 SNORD38B GNA15 ASCC3 RGS19 PIGB ERAP1 CENPL USP10 C11orf16 ACMSD ACSL4 MYL6B STARD7-AS1 SNORD79 AHCYL2 RPSAP9 MAPK1IP1L CLP1 RASSF4 HINT1 CZIB TVP23C-CDRT4 RAB35
ANGPTL6 CBX3 RPL36AL SLC71A1 ZNF655 NUF2 MRPS17 MSANTD2 FAM156A TMEM217 RPUSD2 GAB3 SPDYA UBE2E1 THG1L NSD1 ZNF593 AP3S1 IFFO2 C1orf56 CDCA7 C22orf15 HMGA1P8 NUP54 MIR3614
C3orf38 UTP3 RRAGA PTEN UFSP2 LARP1 EID2B SLC39A8 PNPLA8 S100A10 INTS15 SNORD48 PSMB10 ERO1A HOMER1 LGALS8-AS1 ATP6V0E2-AS1 CEP57L1 APOBEC3C SLC35B4 GSEC VDAC3 TEFM UQCRHL OSGEP
PLCB2 DUBR RNF32-DT DPY19L1P1 CREM VRK2 ANKRD37 TADA2B USP15 SOAT1 NBPF1 TXNL4B GINS3 LOC100049716 ZW10 STAT4 ANKRD36BP1 WDR70 PLSCR1 LOC100506248 MPPE1 HECA RPS27 PRKAR2B CAMK2D
TXNDC15 SNORA6 RABIF PXYLP1 MITD1 OASL MFF TBX21 IRF7 BCL7B PI4K2B SLC49A3 FBN1 VGF SCAMP1-AS1 MPDU1 AIDA POLE3 SNORA16A DEGS1 SNORD27 CCNDBP1 RPL9 LTBP1 VPS37A
SLC41A1 CSTF1 CRKL COPS2 IPMK LOC440600 SNORD36B MARCHF7 TNFRSF18 ASH1L-AS1 METTL2A OXNAD1 MYLK4 SNORD76 HNRNPA1L2 SELENOK LRRC70 DDX46 KDM8 SNORD59A SHBG HK1 POT1 CENPC HLA-J
TIFA SLC25A26 CBFB CEMIP DOK1 ZKSCAN1 SERPINI1 PTGER4 UBLCP1 TRIM36 PSMB3 METTL14 RNF5P1 INIP RAP1B LOC100289230 H4C3 PLP2 DDN MTR YWHAG YAF2 LOC100131655 LY6G5C CCDC13
WAS KRTCAP2 PCP2 EEFSEC EPB41L4A-AS1 PIH1D1 HILPDA SERTAD1 TIMCC GXYLT2 DYNC2I1 MCAM SMIM20 SNORD57 DNAJC9-AS1 MAP3K8 PIH1D2 ENO1 SCAF11 LARP4B WTAP SIX1 APOL2 NARF-IT1 PRPF38A
MIR3940 CARD8-AS1 NBPF12 MCM3 RCHY1 STAT1 HNRNPD RFESD GPALPP1 NUP210 MAN2A1 GGT1 N4BP2L2-IT2 LOC100507306 SRSF4 NOL10 SYNCRIP GNB2 MTIF3 MKNK1-AS1 NAAA JAK1 CD99 SUPT3H SNORA18
TRMT10A AMD1 DHRS12 TAF3 SNORA40 RADX PARP8 FAM89A OXSR1 SNORA29

Low expression (420):
GGA2, TSC22D1-AS1, RABGAP1L, ATPAF1, EOLA2-DT, TSC22D1, TMEM97, VPS37B, LOC374443, NEK6, BCL7A, SQLE, TBC1D1, RABL2A, COG4, PDK2, PDLIM2, LOC100506922, LOC100294341, ZNF670-ZNF695, DNMT3A, LSS, FOXP1, MT-ND4L, ZNF440,
NCOA3, BCR, ZNF765, EOLA1-DT, ARFGEF2, ASAP3, FAM151B, LOC100129033, ZNF616, LDAF1, DHCR24, GPX4, TOMM34, ZNF385A, CRAMP1, GUSBP1, LOC100507131, SLC2A8, SLC35H1, LOC286190, PLEKHA1, SMG5, YPEL2, MT-ND5, ARL17A,
ZBTB10, ZNF600, LRP6, PFKFB2, ZNF566, GNPNAT1, KLF3, BAIAP2-DT, ADGRG2, TAF1A-AS1, CHPT1, MALAT1, DLG5-AS1, SNORA68, STAG2, SLC39A4, HIP1R, ZNF268, ZNF772, ZNF845, LOC100287837, LOC100506276, LOC100129484, ZNF283, ZNF763,
NECAB3, KIF17, SH3KBP1, LOC100652972, FOXK2, ADNP, TCF7L2, SC5D, AGAP1, TRIM39-RPP21, NOTUM, MT-CO1, DHCR7, RAP1GAP, JDP2, OCRL, FCHO2, RAP1GAP2, SMAD7, ZNF850, ZNF136, LOC100506325, ZNF234, PLXND1, PIGT,
MFSD2A, NLK, LOC100132731, CRACR2B, VCL, VPS52, TNXB, ANKS6, PXMP4, ZNF888, WWC3, MMAB, NOL4L, ITGA2B, SWAP70, EPS8L1, ENTPD7, TBC1D10A, ZNF525, OSER1-DT, STX1B, CABYR, ZNF10, SORBS3, PACSIN3,
AGK, SH3PXD2A, TLE1, FAM117A, RALGPS2, GCFC2, MPL, CKAP4, COTL1, CKB, SLC36A1, SORD, RNF114, TBC1D23, AZIN1, TPM3P9, JAG1, PTK2, RAPGEF3, FAM20B, ZFP36L2, LOC100133286, LACTB2, CYB5A, SPACA6,
PLEKHH3, NBEA, LRRC73, SH3BP4, FRS2, FGFR4, SBF2, CLCC1, MYO15B, PLPPR2, ZFYVE9, MSLN, PCYT2, PRKAG2, ARPIN-AP3S2, LYG1, RRAS2, GNPTAB, MIR3682, RPP21, UNC13B, E2F2, DIP2B, LOC100288162, ZNF205-AS1,
RDH13, LDLRAD2, HPD, SH2B3, RAB11FIP1, ZNF91, EEIG1, PDLIM1, DAG1, TENT5B, PPIC, PTPRF, ABCA5, ZNF420, VPS37C, ZNF260, KIF13A, GPR137B, DDX27, NUDT16, GP1BA, IRF2BP2, ZNF841, INSR, ARHGAP39,
UBE2W, ZNF443, SEPTIN11, RREB1, CABLES1, SNN, LINC00933, ABHD6, ZNF284, ALMS1P1, SUGT1P3, PITPNM2, BOK, PKN2, RAB12, ZCCHC14, NRIP1, OXR1, ZNF252P-AS1, TCEAL3, ZNF252P, LHFPL2, BLVRA, C20orf144, PPP1R37,
MID1, USP6NL, IQSEC2, CEBPA, PDXK, TMEM191A, L3MBTL1, FNBP1L, RASIP1, ARHGEF37, MARCKS, ZNF480, CPM, GJC1, IKZF2, MIR4712, KCNMB4, LOC100129046, TJP1, IDH2, SRRM3, SERTAD2, BFSP1, DUSP2, DENND1A,
ZDHHC21, FOXO3, UXS1, CBR1, ZMYND8, SOCS6, ZNRF3, ASH1L, GRAMD2B, TACC2, ZNF205, TEF, ACBD7, ZNF595, LNP1, AP3S2, LOC100128908, MAP2K6, MIR570, SPTB, CLTCL1, UPF1, MNS1, ITCH, FGD4,
PYCR1, ZNF253, MEGF6, ZNF493, MIR4701, SPAG16, SNTA1, ZNF221, AK1, STAU1, LRRC17, GPD2, ZBTB47, MYO1H, ARPIN, ERN1, ZNF732, RGL2, TARBP1, SLC25A1, GARNL3, LMTK1, SYS1, SLC9A8, TBKBP1,
BID, DCBLD2, ASPNAT, FMNL3, NPB, LAPTM4B, TMCC3, RAB4A, PSAP, GPC2, FGFR3, SLC15A3, OLFML2A, PSAT1, RASA3, ORMDL3, LINC01431, CTDSPL, CD276, NSF, ZNF222, LOC284009, STK32C, ADORA2A-AS1, LGMN,
MTSS2, POLR1HASP, ARTN, ZNF141, LOC100506235, CPOX, ATG4B, SZT2, POMGNT2, SNX21, SESN3, SLC2A1-DT, FOXN3-AS1, CTXN1, ACOT8, MMP15, LOC100287329, AFAP1, DYNLT2, CBS, ZNF699, SERPINB6, SIAH1, FTCD, ADORA2B,
PABPC1, TEX261, KHDRBS3, TP53INP2, FOXC1, MT-CO2, TOMM70, DDAH1, LPCAT2, PRKAG1, MBTPS2, ATG9A, ZNF350, SCML1, ANKEF1, CTNNAL1, GALNT7, CRTAP, DDR1, ZNF37A, SLC2A13, LGR4, UBE2T, OGFRL1, ZNF223,
SYS1-DBNDD2, TMEM266, NOXA1, IQGAP3, CCNO, PNPLA3, GAS6, SIRPA, MTRNR2L1, SNX18, USP31, RPP25, RHOB, SLC29A4, PEDS1, PLXNA2, SLC43A2, JUP, SLC22A23, WBP2, PGM3, PLEKHG3, EPB41L1, CCNJL, NFIA,
ZBTB3, HSPG2, ACADS, LOC100507487, TIMM8B, ZNF700, SNORD97, ZNF550, TMT1A, FBXL16, INPPL1, PYROXD2, NEURL2, TFG, SIRT5, ZNF585A, SMURF2, ZNF396, SLC16A8, LOC100507002
